increased circulating atrial natriuretic factor
Mus musculus, Mouse Genome Informatics, Mammalian Phenotype annotations of single-gene genotypes

greater than the normal concentration of the peptide hormone in the blood that regulates the water-electrolyte balance and acts as a vasodilator

Identifier: MP:0005522
Synonyms: enhanced circulating atrial natriuretic factor; increased circulating ANF
Parent terms: is a abnormal circulating atrial natriuretic factor level; is a increased circulating hormone level

Genes whose perturbation gives this phenotype (5):
- Kcnj11 (potassium inwardly rectifying channel, subfamily J, member 11): Kcnj11<tm1Sse>/Kcnj11<tm1Sse> PMID:15949470
- Npr1 (natriuretic peptide receptor 1): Npr1<tm1Gar>/Npr1<tm1Gar> PMID:9287305; Npr1<tm1Mae>/Npr1<tm1Mae> PMID:12124219
- Slc12a1 (solute carrier family 12, member 1): Slc12a1<urehr3>/Slc12a1<urehr3> PMID:20219826
- Slc4a5 (solute carrier family 4, sodium bicarbonate cotransporter, member 5): Slc4a5<tm1.1Boet>/Slc4a5<tm1.1Boet> PMID:22082831
- Vdr (vitamin D (1,25-dihydroxyvitamin D3) receptor): Vdr<tm1.2Sgcg>/Vdr<tm1.2Sgcg> PMID:21947295
